# GO0006955 immune response

Organism: Rattus norvegicus
Source: miEAA, miRWalk GO mature

microRNAs (6):
- rno-miR-133b-3p
- rno-miR-21-5p
- rno-miR-23b-3p
- rno-miR-320-3p
- rno-miR-378a-3p
- rno-miR-494-3p
